Gene list: Ishikawa_cell
Species: Homo sapiens
Database: Enrichr library Jensen TISSUES
Set type: genes or proteins expressed in a tissue or cell type
Resource: http://tissues.jensenlab.org/

Genes (11):
ESR1 ESR2 H3BSR4 HOXA10 LINC00339 PAEP PROKR1 RB1 RNFT1 SNX7 UBE2F
